Organism: Homo sapiens
Source: Probes & Drugs

Targets (14):
- ALOX15 (arachidonate 15-lipoxygenase): biochemical pActivity 4.5
- MEN1 (menin 1): biochemical pActivity 4.7
- HTT (huntingtin): biochemical pActivity 4.45
- KMT2A (lysine methyltransferase 2A): biochemical pActivity 4.7
- RORC (RAR related orphan receptor C): biochemical pActivity 4.53
- MAPT (microtubule associated protein tau): biochemical pActivity 4.65
- SMN1 (survival of motor neuron 1, telomeric): biochemical pActivity 5.65
- RAB9A (RAB9A, member RAS oncogene family): biochemical pActivity 6.15
- KDM4E (lysine demethylase 4E): biochemical pActivity 4.5
- LEF: biochemical pActivity 5.1
- NPC1 (NPC intracellular cholesterol transporter 1): biochemical pActivity 6.25
- TP53 (tumor protein p53): biochemical pActivity 5.2
- ALOX12 (arachidonate 12-lipoxygenase, 12S type): biochemical pActivity 4.95
- FBXO3 (F-box protein 3): biochemical pActivity 4.35

Compound: WAY-301398
